Compound: FLUPIRTINE MALEATE
Species: Homo sapiens
Database: DGIdb

Targets (13):
- APAF1 (apoptotic peptidase activating factor 1): DTC
- BAZ2B (bromodomain adjacent to zinc finger domain 2B): DTC
- BLM (BLM RecQ like helicase): DTC
- EHMT2 (euchromatic histone lysine methyltransferase 2): DTC
- KCNH2 (potassium voltage-gated channel subfamily H member 2): DTC
- KDM4A (lysine demethylase 4A): DTC
- MAPT (microtubule associated protein tau): DTC
- MPHOSPH8 (M-phase phosphoprotein 8): DTC
- PIP4K2A (phosphatidylinositol-5-phosphate 4-kinase type 2 alpha): DTC
- PLK1 (polo like kinase 1): DTC
- POLH (DNA polymerase eta): DTC
- POLI (DNA polymerase iota): DTC
- USP1 (ubiquitin specific peptidase 1): DTC
